Organism: Danio rerio
Source: Gene Ontology annotations
Aspect: biological process
Evidence codes: IDA direct assay

Genes annotated directly (1):
- sult1st2 (sulfotransferase family 1, cytosolic sulfotransferase 2): acts upstream of or within, IDA PMID:14726148

Further genes annotated to more specific terms (5):
hsd17b1, hsd17b12a, hsd17b12b, rdh8b, zmp:0000001048

GO term: estrogen metabolic process
The chemical reactions and pathways involving estrogens, C18 steroid hormones that can stimulate the development of female sexual characteristics. Also found in plants.
Identifier: GO:0008210
Synonyms: estrogen metabolism; oestrogen metabolic process; oestrogen metabolism
Parent terms: is a steroid metabolic process; is a hormone metabolic process
Child terms with annotated genes: estrogen biosynthetic process (5)
